Set: Moloney syndrome
Species: Homo sapiens
Database: Enrichr library Rare Diseases AutoRIF Gene Lists
Set type: genes associated with a disease
Resource: https://amp.pharm.mssm.edu/geneshot/

Genes (97):
- MBD5 (methyl-CpG binding domain protein 5)
- XPA (XPA, DNA damage recognition and repair factor)
- APC (APC regulator of Wnt signaling pathway)
- PTEN (phosphatase and tensin homolog)
- CHAT (choline O-acetyltransferase)
- CD4 (CD4 molecule)
- INS (insulin)
- PRC1 (protein regulator of cytokinesis 1)
- SRC (SRC proto-oncogene, non-receptor tyrosine kinase)
- TWIST1 (twist family bHLH transcription factor 1)
- LEPR (leptin receptor)
- GLUD2 (glutamate dehydrogenase 2)
- CDKN2A (cyclin dependent kinase inhibitor 2A)
- KCNH2 (potassium voltage-gated channel subfamily H member 2)
- EPOR (erythropoietin receptor)
- HTR1A (5-hydroxytryptamine receptor 1A)
- GDNF (glial cell derived neurotrophic factor)
- CA2 (carbonic anhydrase 2)
- TBP (TATA-box binding protein)
- TAT (tyrosine aminotransferase)
- NOTCH1 (notch receptor 1)
- ADA (adenosine deaminase)
- NUP98 (nucleoporin 98 and 96 precursor)
- PNP (purine nucleoside phosphorylase)
- PIM1 (Pim-1 proto-oncogene, serine/threonine kinase)
- KIT (KIT proto-oncogene, receptor tyrosine kinase)
- GATA2 (GATA binding protein 2)
- NMS (neuromedin S)
- CRP (C-reactive protein)
- FGFR2 (fibroblast growth factor receptor 2)
- HBA1 (hemoglobin subunit alpha 1)
- CSF3R (colony stimulating factor 3 receptor)
- VAPA (VAMP associated protein A)
- OSBP (oxysterol binding protein)
- MTOR (mechanistic target of rapamycin kinase)
- SLC1A3 (solute carrier family 1 member 3)
- CTNS (cystinosin, lysosomal cystine transporter)
- CASP3 (caspase 3)
- CNTNAP2 (contactin associated protein 2)
- LGI1 (leucine rich glioma inactivated 1)
- MEIS1 (Meis homeobox 1)
- CAST (calpastatin)
- CDK4 (cyclin dependent kinase 4)
- XPC (XPC complex subunit, DNA damage recognition and repair factor)
- EPC2 (enhancer of polycomb 2)
- FGFR3 (fibroblast growth factor receptor 3)
- MOS (MOS proto-oncogene, serine/threonine kinase)
- ERCC3 (ERCC excision repair 3, TFIIH core complex helicase subunit)
- FRAT1 (FRAT regulator of Wnt signaling pathway 1)
- GRB2 (growth factor receptor bound protein 2)
- ERG (ETS transcription factor ERG)
- ATP13A2 (ATPase cation transporting 13A2)
- SHC1 (SHC adaptor protein 1)
- TRIM65 (tripartite motif containing 65)
- EPO (erythropoietin)
- CD40 (CD40 molecule)
- MOV10 (Mov10 RNA helicase)
- CAPS2 (calcyphosine 2)
- APOE (apolipoprotein E)
- BMI1 (BMI1 proto-oncogene, polycomb ring finger)
- PML (PML nuclear body scaffold)
- SARS1 (seryl-tRNA synthetase 1)
- NFE2L2 (NFE2 like bZIP transcription factor 2)
- F12 (coagulation factor XII)
- TARBP2 (TARBP2 subunit of RISC loading complex)
- ERCC2 (ERCC excision repair 2, TFIIH core complex helicase subunit)
- IDS (iduronate 2-sulfatase)
- CAPS (calcyphosine)
- MSC (musculin)
- CD38 (CD38 molecule)
- MN1 (MN1 proto-oncogene, transcriptional regulator)
- BDNF (brain derived neurotrophic factor)
- MYC (MYC proto-oncogene, bHLH transcription factor)
- IDUA (alpha-L-iduronidase)
- GAPDH (glyceraldehyde-3-phosphate dehydrogenase)
- MECP2 (methyl-CpG binding protein 2)
- MNT (MAX network transcriptional repressor)
- RET (ret proto-oncogene)
- PHF6 (PHD finger protein 6)
- NUCLEOLIN (nucleolin multifunctional protein)
- HEBP1 (heme binding protein 1)
- PDCD4 (programmed cell death 4)
- BCR (BCR activator of RhoGEF and GTPase)
- FANCC (FA complementation group C)
- HOXD13 (homeobox D13)
- SLC7A11 (solute carrier family 7 member 11)
- GAN (gigaxonin)
- RGN (regucalcin)
- GBA1 (glucosylceramidase beta 1)
- DDIT3 (DNA damage inducible transcript 3)
- RAB27A (RAB27A, member RAS oncogene family)
- C9 (complement C9)
- DGCR8 (DGCR8 microprocessor complex subunit)
- CD34 (CD34 molecule)
- PTGS2 (prostaglandin-endoperoxide synthase 2)
- IGF2 (insulin like growth factor 2)
- STS (steroid sulfatase)
